GO term: serotonin biosynthetic process
Species: Homo sapiens
Database: Gene Ontology annotations
Description: The chemical reactions and pathways resulting in the formation of serotonin (5-hydroxytryptamine), a monoamine neurotransmitter occurring in the peripheral and central nervous systems, also having hormonal properties.
Identifier: GO:0042427
Synonyms: serotonin anabolism; serotonin biosynthesis; serotonin formation; serotonin synthesis
Parent terms: is a serotonin metabolic process; is a indole-containing compound biosynthetic process; is a phenol-containing compound biosynthetic process; is a primary amino compound biosynthetic process
Aspect: biological process
Evidence codes: IBA biological aspect of ancestor; IEA electronic annotation; ISS sequence or structural similarity

Genes annotated directly (3):
- DDC (dopa decarboxylase): involved in, IBA
- TPH1 (tryptophan hydroxylase 1): involved in, IEA; ISS; IBA
- TPH2 (tryptophan hydroxylase 2): involved in, IEA
